# GABARAPL1

Organism: Homo sapiens
Source: miEAA, miRTarBase mature

microRNAs (41):
- hsa-miR-103a-3p
- hsa-miR-143-3p
- hsa-miR-155-5p
- hsa-miR-15a-5p
- hsa-miR-15b-5p
- hsa-miR-16-5p
- hsa-miR-195-5p
- hsa-miR-30c-1-3p
- hsa-miR-30c-2-3p
- hsa-miR-335-5p
- hsa-miR-3613-3p
- hsa-miR-374b-5p
- hsa-miR-383-5p
- hsa-miR-424-5p
- hsa-miR-4287
- hsa-miR-4292
- hsa-miR-4308
- hsa-miR-4469
- hsa-miR-4524a-3p
- hsa-miR-4685-3p
- hsa-miR-4713-5p
- hsa-miR-4772-5p
- hsa-miR-497-5p
- hsa-miR-545-3p
- hsa-miR-548p
- hsa-miR-595
- hsa-miR-629-3p
- hsa-miR-6731-5p
- hsa-miR-6781-5p
- hsa-miR-6788-5p
- hsa-miR-6791-5p
- hsa-miR-6798-5p
- hsa-miR-6828-5p
- hsa-miR-6838-5p
- hsa-miR-6867-3p
- hsa-miR-6877-5p
- hsa-miR-6878-5p
- hsa-miR-7113-3p
- hsa-miR-8085
- hsa-miR-939-3p
- hsa-miR-9500
